Gene list: MYH7
Species: Homo sapiens
Database: Harmonizome dataset Pathway Commons Protein-Protein Interactions
Description: myosin, heavy chain 7, cardiac muscle, beta. Muscle myosin is a hexameric protein containing 2 heavy chain subunits, 2 alkali light chain subunits, and 2 regulatory light chain subunits. This gene encodes the beta (or slow) heavy chain subunit of cardiac myosin. It is expressed predominantly in normal human ventricle. It is also expressed in skeletal muscle tissues rich in slow-twitch type I muscle fibers. Changes in the relative abundance of this protein and the alpha (or fast) heavy subunit of cardiac myosin correlate with the contractile velocity of cardiac muscle. Its expression is also altered during thyroid hormone depletion and hemodynamic overloading. Mutations in this gene are associated with familial hypertrophic cardiomyopathy, myosin storage myopathy, dilated cardiomyopathy, and Laing early-onset distal myopathy. [provided by RefSeq, Jul 2008] (NCBI Entrez Gene Database, 4625)
Link: http://www.ncbi.nlm.nih.gov/gene/4625
Set type: interacting protein
Association: protein-protein associations from low-throughput or high-throughput protein-protein interaction data
Measurement: association by data aggregation

Genes (221):
ACSM2B, ACTA1, ACTA2, ACTB, ACTBL2, ACTC1, ACTG1, ACTG2, ACTN2, ACTN3, AKAP8, ANKRD18A, ATP5F1A, ATP5F1B, BAIAP2L1, BANK1, BAZ1A, BCLAF1, CACNA1S, CALM1, CBL, CEP250, CGN, CNTRL, COIL,
CPS1, CPT1A, CSE1L, CWC15, DBN1, DDX50, DES, DISC1, DOK6, ECPAS, EEF1A1, EFTUD2, EIF2A, EPS15L1, ESR1, ESR2, EXOC1, EXOC2, EXOC3, EXOC4, EXOC5, EXOC6, EXOC7, EXOC8, EXOSC10,
EXOSC4, FMR1, FTSJ3, FXR2, GCC2, GNL3, GSN, GTF3C2, GTF3C3, GTF3C4, GTF3C5, H1-0, H1-2, H1-3, H1-6, H2AC13, H2AX, H2BC12L, H2BC5, H4C6, HMGCS2, HNRNPA2B1, HNRNPC, HNRNPCL1, HNRNPH2,
HSPA1B, HSPA8, HSPB1, KANK2, KRT17, KRT18, KRT8, LACTB, LAMB1, LAS1L, LIMA1, LMNA, LRRC59, MED1, MED17, MED4, MIDEAS, MKI67, MLLT1, MRPS15, MRPS22, MYBBP1A, MYH11, MYH13, MYH14,
MYH2, MYH3, MYH4, MYH7B, MYH9, MYL12A, MYL3, MYL6, MYLK, MYLK2, MYLK3, MYO1C, MYO1D, MYOM2, NAT10, NCOA3, NEBL, NEFH, NKRF, NOLC1, NOP56, NPM1, NRIP1, NTHL1, PELP1,
PIP, PKP3, POLR1E, POM121, PPRC1, PRKDC, PSMD12, PSMD4, PTCD3, PTPN23, PURA, PURB, PWP1, RALA, RALY, RBM10, RBM14, RBM28, RFC1, RFC2, RFC4, RIMS2, RNF167, RPL10A, RPL17,
RPL18A, RPL23, RPL29, RPL36AL, RPL7, RPL7A, RPLP0, RPS11, RPS13, RPS16, RPS17, RPS18, RPS25, RPS26, RPS27L, RPS3, RPS4X, RPS9, RRP1, RRP12, RRP1B, SEMG2, SENP3, SFN, SHROOM3,
SMARCA5, SMN2, SNAPIN, SPOUT1, SPTBN2, SRRM2, STAU1, STK31, SURF6, TEAD1, TEAD3, TEAD4, TGIF2LY, TPM1, TSC2, TTC21B, TTN, TUBA1C, TUBB2A, TULP3, TUT1, UBA52, UBC, UBN1, UBR3,
USP42, VASP, VIM, VMAC, VPS41, WDR18, WNK4, WWOX, YWHAB, YWHAE, YWHAG, YWHAH, YWHAQ, YWHAZ, ZC3H18, ZC3HAV1, ZFP91, ZFR, ZNF512B, ZNF638, ZSWIM9
